# polyclonal hypergammaglobulinemia

Organism: Caenorhabditis elegans
Source: Alliance of Genome Resources disease annotations
Evidence codes: IEA electronic annotation

Associated genes (1):
- copg-1 (Coatomer subunit gamma;putative coatomer subunit gamma): implicated via orthology, IEA based on Copg1 (Mmu)

Identifier: DOID:2344
Parent terms: is a plasma protein metabolism disease
